Organism: Homo sapiens
Source: Harmonizome dataset DisGeNET Gene-Disease Associations
Set type: disease
Association: gene-disease associations curated from genetic association studies
Measurement: genetic association by data aggregation from genome-wide association and other genetic association studies

Genes (10):
- PRKCE (protein kinase C epsilon)
- PIK3CG (phosphatidylinositol-4,5-bisphosphate 3-kinase catalytic subunit gamma)
- PIK3CD (phosphatidylinositol-4,5-bisphosphate 3-kinase catalytic subunit delta)
- AKT1 (AKT serine/threonine kinase 1)
- PIK3R1 (phosphoinositide-3-kinase regulatory subunit 1)
- PIK3CB (phosphatidylinositol-4,5-bisphosphate 3-kinase catalytic subunit beta)
- CRTC2 (CREB regulated transcription coactivator 2)
- BMP4 (bone morphogenetic protein 4)
- PIK3CA (phosphatidylinositol-4,5-bisphosphate 3-kinase catalytic subunit alpha)
- IGF1R (insulin like growth factor 1 receptor)

Gene set: Short Syndrome
Link: https://www.disgenet.org/browser/0/1/0/C0878684
